Organism: Homo sapiens
Source: Enrichr library BioPlanet 2019
Set type: genes taking part in a curated pathway
Resource: https://tripod.nih.gov/bioplanet/

Genes (23):
- ACTA1 (actin alpha 1, skeletal muscle)
- ADCY1 (adenylate cyclase 1)
- CAP1 (cyclase associated actin cytoskeleton regulatory protein 1)
- CCNB1 (cyclin B1)
- CDC25C (cell division cycle 25C)
- CDK1 (cyclin dependent kinase 1)
- GNAS (GNAS complex locus)
- HRAS (HRas proto-oncogene, GTPase)
- MAPK1 (mitogen-activated protein kinase 1)
- MAPK3 (mitogen-activated protein kinase 3)
- MYT1 (myelin transcription factor 1)
- PAQR5 (progestin and adipoQ receptor family member 5)
- PAQR7 (progestin and adipoQ receptor family member 7)
- PGR (progesterone receptor)
- PIN1 (peptidylprolyl cis/trans isomerase, NIMA-interacting 1)
- PRKACB (protein kinase cAMP-activated catalytic subunit beta)
- PRKACG (protein kinase cAMP-activated catalytic subunit gamma)
- PRKAR1A (protein kinase cAMP-dependent type I regulatory subunit alpha)
- PRKAR1B (protein kinase cAMP-dependent type I regulatory subunit beta)
- PRKAR2A (protein kinase cAMP-dependent type II regulatory subunit alpha)
- PRKAR2B (protein kinase cAMP-dependent type II regulatory subunit beta)
- RPS6KA1 (ribosomal protein S6 kinase A1)
- SRC (SRC proto-oncogene, non-receptor tyrosine kinase)

Gene list: Progesterone-initiated oocyte maturation
